Organism: Homo sapiens
Source: DSigDB
Evidence: ChEMBL activity

Targets (2):
- NPFFR1 (neuropeptide FF receptor 1)
- NPFFR2 (neuropeptide FF receptor 2)

Compound: Peptide analogue, 1
